# NONMMUG036099

Organism: Mus musculus
Source: miEAA, NPInter mature

microRNAs (15):
mmu-miR-149-5p, mmu-miR-193a-3p, mmu-miR-193b-3p, mmu-miR-25-3p, mmu-miR-3064-5p, mmu-miR-3085-3p, mmu-miR-32-5p, mmu-miR-323-3p, mmu-miR-363-3p, mmu-miR-367-3p, mmu-miR-376c-3p, mmu-miR-425-5p, mmu-miR-489-3p, mmu-miR-92a-3p, mmu-miR-92b-3p
